penciclovir
Homo sapiens, DSigDB

Evidence: approved drug, PubChem bioassay activity

Targets (1):
- TDP1 (tyrosyl-DNA phosphodiesterase 1): Potency 0.6684 uM; Potency 1.6789 uM
